Organism: Homo sapiens
Source: Enrichr library ENCODE TF ChIP-seq 2015
Set type: target genes near binding peaks of a transcription factor in ChIP experiments
Resource: http://genome.ucsc.edu/ENCODE/downloads.html

Genes (2690):
ZGPAT, TMCC2, RHOF, NSG2, GGA1, ZNF616, METTL25B, DGKA, EPHA6, PCNA, RPL18A, COL1A2, NEURL3, NPPA-AS1, PCDH1, KCNG3, MIR3131, GDPD3, LSM11, PPA2, AFF1, SCN3A, NOM1, OCIAD2, GTF2H2C,
ARHGEF17, ARG2, SUFU, IGF1, AMZ1, AMIGO2, MARCHF2, SLC23A3, RUSC1-AS1, THBD, SEC61A2, LRRN3, ABHD6, LARP7, KIF26B, F5, NME1, MYCBP2, MAFA, FSIP2, BEND3, DISP3, MIR449C, TLCD3B, GTSE1-DT,
RRH, IGFBP5, ADRA1D, PAQR8, SPAG7, ALDH1A2, KLF16, SYNRG, ATOSB, MAN1A1, TMEM80, GIMAP6, CEBPD, TPTE2P1, CITED4, CLDN1, HDAC10, INTS14, FBXO16, NMNAT1, SYT17, LINC02908, CREM, SPSB2, LOC400236,
ATP5F1D, RPP40, GPRC5B, NDUFA6, KCTD6, ILK, C1R, JMJD6, PCDHGA10, BHMT, GABPB2, STX16, CDKN2B, CCDC175, OMA1, PAR1, CDK14, CEMIP2, MARCHF7, ST6GALNAC2, ATP8B3, CEP70, METTL2A, MIR1181, MYL12A,
TYRO3, LOC100133286, KIFAP3, HROB, SLC7A7, CCDC110, SLC20A1, SDC1, SLC35B1, CASP6, TRPV2, NFATC4, COL26A1, CRKL, GRIN3B, H4C2, EXO1, DOCK3, CD6, NMUR1, GPR142, ITGB3, MIR589, CEP85, LOC653486,
ZC3H7B, CCR1, LRRTM3, MAPK1IP1L, GALNS, FAM78B, EPHA4, LOC100287559, CRACR2A, PRRC2C, NAE1, ANKH, DDX18, DHRS4-AS1, LOC728084, NCOA7, CDK13, PDS5B, CD55, FOXS1, CALCB, LRP11, LPIN3, REL, FUT8,
PLXNC1, FKSG29, ABCA17P, CC2D2B, KIF9-AS1, TRIM38, SYS1, MIR4782, IGFBP3, RPL26, PLXNA2, LOC283194, STAU2, GLOD5, C2orf81, LRRK1, MBD2, PRKAB2, RSKR, ZGRF1, TTC21B, B4GALT4, PFKFB4, YOD1, SHROOM1,
CAMK2D, SEC13, LOC375295, B3GAT2, HDAC7, CRH, PCDHGB7, SLC16A14, IRAG1-AS1, LRIG2, EID2B, CELF5, MIR638, MAPK14, IL27, ALG10, GLB1L3, CFAP77, NTS, CCR10, FSD1L, LOC100130855, GLIS2, TBX1, VEGFA,
LOC144481, MIF4GD, LOC153469, TMEM131, DTL, ZBBX, NETO2, NDUFV2, CATIP, CENPL, GLRA2, GUCY2EP, XKR9, TEC, ZRANB3, RNF7, APOB, SCARNA20, ELAVL3, GH1, KIRREL1, HS3ST1, TCEA2, RBM38, CATSPERZ,
TNNI2, ABHD14A-ACY1, SRCIN1, PRSS56, MTFR1, ATP7A, SLC18B1, CORO1C, AKAP8L, CD8A, ELK4, PXN, PTH2R, PIP5K1C, SMCP, CELF1, NDST3, RARS1, STX8, MIR1245A, OIP5, SLC6A6, VTA1, OTUD3, B3GNT7,
PINX1, MED13, THEM4, FBXO34, CCR5, HAS2, GASK1B, DNMBP, LINC00466, RPL39, ELMOD2, CISD3, NDUFAB1, SPHK1, LY86, CRK, C1QBP, DRC2, ZDHHC1, KCTD11, PAFAH2, DHX8, DYRK3, MMP16, EOMES,
CACYBP, THEM5, ABHD14B, ST8SIA1, TNFRSF14, MLF2, FOXD2, LOC80054, HERC6, CNTFR, CYC1, ZNF778, NUDT8, LOC100128076, TMEM106B, LOC100270804, WNT1, FNDC5, PIGV, SLC26A2, METTL5, TTC33, MIR339, RAP2C, SVIP,
LOC100505666, ANKRD2, SMCO4, WNT11, ENOX1, SEC14L1, ZMYND10, ZNF438, CORIN, MIR124-3, ECI1, MORF4L2, NFKB2, LOC440900, KLHDC8B, PPY, NABP2, ALAD, ACKR3, RGCC, MTRES1, SPOCD1, SNORD124, NUDT17, MIR4652,
EDAR, MRM1, SIK1, WASF1, UBE3D, LIMK2, RRAGB, BICD1, MIR3939, MSC, ERCC5, GFI1, FGF8, MYC, SCN5A, PDGFRA, DRC12, TMEM114, CR2, LTBP1, RNF141, MIR3960, ATP6V1A, GTF2H2C_2, STX3,
SRGAP3, MITD1, GPR108, P2RY11, BDNF, VIPAS39, SMIM29, GAD1, NCOA2, IER2, SLC26A5, SDF2L1, GNAS, NT5C, LOC439949, OS9, DMTN, MAN2C1, ZNF268, PRPF6, LCORL, MTHFS, NRN1L, LOC286002, TOR1AIP1,
WDR18, FOXN3, STK10, MAP4K5, SRD5A1, OLFML2B, ADAMTS16, GRK2, ABCA15P, MERTK, SLC30A5, RNF150, CARMIL2, STAB2, WFDC9, DNAAF2, MIR4687, ESYT1, MYOM3, HNRNPUL1, LOC285375, PANK2, DDX11L2, DCAF17, KLHL30,
USP42, MTX1, C1QL4, DIPK2A, CLCF1, BTBD17, AIPL1, ARHGAP42, GDPD1, GSS, STAT6, CACNA1S, RNF216P1, KCNK15, QPCTL, HDGFL3, ROBO2, FXYD3, APP, C16orf95, KCNA2, FLT3LG, LETMD1, GCG, ANKRD20A4P,
LRRC8C, ATAD2B, UPF3A, METTL23, ANKRD13B, GATAD1, MLLT3, DOCK8-AS1, KAZALD1, PCNX1, MIR141, SF3A2, DUSP22, ZNF212, MIR1243, NDUFV1, SEMA5A, SNHG5, MIR4505, ABCC4, THBS3, STYK1, LOC150776, TFEB, MED23,
NRXN2, SUDS3, FRS2, STK17A, KIF20A, LOC255167, RWDD3, DCLRE1B, NIPBL, BCL6B, FBXL19-AS1, PHETA2, NES, CASKIN2, LOC286467, FAM50B, SOS1, BCRP2, CFAP52, TIPE2, EFHD1, PSMD9, METTL8, INTS7, CEP43,
MIR3648-1, ALPL, MALAT1, ABCC5, MAP3K14, MTMR6, MYO5A, RPGR, EHBP1L1, AGO2, TREML4, UNC45A, ELFN2, DEF6, GON7, UMODL1-AS1, CNMD, IFT38, FIBP, MZT2B, MIR2861, INKA1, CSRNP1, ZDHHC8BP, INHBE,
ISY1, BTBD18, NPAT, AQP7, ZNF449, ZNF763, LOC100506385, TTC5, CSNK1A1, CCDC39, MIR4323, CMTM3, ZEB2, ADAMTSL5, ANAPC2, RIN1, CFLAR-AS1, AFAP1L2, OTOP2, MROH5, SEPT5-GP1BB, GCLC, ARV1, MACF1, SNORD50B,
TTLL4, MTMR4, LACTB2, TLCD1, MYO1D, CCDC144CP, IRS1, ATXN7L3B, GGT7, TMEM161A, STARD10, CFAP126, VPS37D, STARD13, LOC100128164, TMEM65, AKIRIN2, YTHDF1, C15orf40, CTCF, APBA1, PRPF4, ABCA3, CPNE7, H2AZ2,
SNX18, SUGT1P3, DDX11L10, ATM, SLC27A2, LOC100125556, ORAI1, MIR33B, RUBCNL, SPG7, ANKRD39, LOC145783, VSIR, KPNA3, KCND1, ADSS1, MIR155HG, MIR3158-1, CXCL12, PSMC3IP, PPP6R2, SECISBP2, SRP9, IL12B, NBN,
POMK, ELAPOR1, KIAA1549, ZCCHC18, EPB41L4A-DT, ANKLE1, C11orf24, LOC641467, NFE2L2, CIART, MIR4253, DHRS7, IVNS1ABP, TMPO, ZBTB34, CCDC73, LOC645431, C19orf12, NUP205, TCL1A, CCDC83, RASD1, RNF207, LPXN, NADSYN1,
ANKRD10, MTF1, DNAH10, MIR145, IGFBP4, ORC6, PDGFRL, RND2, SLC2A8, MIR1322, PPIL4, TMEM44, SLC39A8, FKBP8, TBC1D8, TBX10, UBQLN4, DCC, DCTN1, FAM241B, ZC3H10, DIPK1A, POLM, PLXDC1, PASK,
N4BP2, PLEKHG2, FAABTP, PRSS27, ARMCX6, SLC12A5, RUBCN, LZIC, MIR1260B, FUCA2, USB1, PSMC4, PPP1CB, CASP10, ITFG2, ZNF747, GSE1, EDN1, PPM1F, TUT4, HIBADH, LRRC37A3, H4C4, DTX4, CEACAM8,
POLR3B, G3BP1, EGFEM1P, HTR1E, TLR6, PLEKHJ1, TGFA, GSTM1, SH3BP5L, DOP1A, ZNF503-AS2, UNC13D, HLA-L, C1QL3, CD300LG, MIR101-2, NTRK2, DUSP5, ATP6V1F, CDH23, PRICKLE1, ATP2B4, HTR1A, SCNN1G, ELOVL2,
MYCN, ADSS2, KRTAP7-1, ZAR1L, APMAP, ARRDC3, ESAM, SOAT1, MISO1, EXT2, TGFB1, EGR2, CDC73, TNIK, GBE1, ZMIZ1, LOC284837, TOMM6, FYN, TIPARP, ARL6IP1, TM7SF3, ATG16L1, PSRC1, SEMA5B,
HIC1, ZSWIM7, GSTA4, CYRIB, SOST, APBB2, SNORD50A, PXK, CTHRC1, M6PR, SCAMP1, MIR4437, ARL2, RNF146, NEK8, SLC2A4, EID2, FOXA2, RPP30, BTG1, SENP3-EIF4A1, WDR82, TRAPPC3, TATDN1, HSBP1L1,
USP4, GPX8, MTHFD2, TMEM170A, ATP6V0D1, ARHGAP27, DRD1, FCHO2, LOC100505658, FLJ43390, NR2F1, HINT1, ITFG1, GTF2I, MARF1, HOTAIRM1, GATA3, PCP4, PHLDA2, PPP3R1, TSLIG3C, LOC100506649, CCDC71L, GDF5, EXD3,
ARRB2, GALNT16, MGC12916, CDC42EP2, ACADVL, LOC113230, ADCY4, REEP5, HSD17B10, BASP1-AS1, GALNT4, HMGB3P1, NOG, U2AF2, SACK1D, RRP9, ITM2C, NAP1L1, DPH1, TASOR2, CSF3, VPS26A, ZNF354A, MAP1LC3B2, TSC22D2,
SEMA6B, LIMD1, PHOSPHO2, LINC00235, RPS3A, TESK1, CXXC4, KATNBL1, RNF24, FAM167B, HS3ST3B1, DNM2, RHOC, SPATA20, PCDHGB5, NAA50, WNT7B, TMEM51, C1QC, MIR766, TRIM65, ZHX2, XRCC5, NOTUM, DENR,
PSMB4, ARK2N, SCARA5, LOC286190, R3HCC1, UBE3A, KRTAP5-5, ABTB2, ARAF, ZNHIT2, PSMG2, LOC100505681, FLJ45983, LOC284950, MAF, HPD, MICALL1, UBE2E3, CYB561D1, CRYBG1, NECAB2, EI24, PREB, FITM2, LSMEM1,
KIF21A, AP3M2, MARCKS, PAGR1, PTPRU, RAB8A, TOMM40L, COG1, ALCAM, ITGA10, OR2T1, TSR2, MMP11, RRAGA, ZNF250, LOC100506409, ITGA8, ZNF251, MARCHF5, TNFRSF21, TSEN34, MET, NANOS2, IFT46, UBE2F-SCLY,
PLPP3, MARCKSL1, MIR3925, HAUS3, WDR33, ST3GAL5, PCNP, ICA1L, TDRD7, RGS6, CILK1, LINC00652, ARHGEF12, MIR4531, LOC100287177, KIFC2, TAF6L, BRPF3, FYTTD1, NEDD4L, LOC646938, PSMD11, HCRTR1, RNU4ATAC, PTDSS2,
LSM4, FAM89B, RBM4B, ZEB1-AS1, SLIT3, THBS1, SARS2, SLC24A1, TIMM22, FAM53B, SLC24A3, SNRPD1, SIRT5, ANKRD20A2P, RAD51D, LOC100132273, SUOX, LPA, LRRC41, ITLN2, CNR1, GALK1, SLC39A13, GIMAP2, PRKCH,
LOC100129196, TCAF1, MTDH, ARHGEF16, NECTIN2, TMEM127, SRGAP1, PPIF, LOC339505, PLAUR, ANKMY1, IMP3, ALG3, TIGD2, ZYX, ZFX, MIR4672, REL-DT, EPHB3, EFNB1, COXFA4L2, TMCO6, KCND2, CTNNA3, EMB,
MEGF8, TNFRSF10D, LOC100505478, LINC01963, BICDL3P, PPFIBP1, MC3R, LOC100289019, LOC648987, CARINH, STPG1, SLC27A4, MTERF1, ENC1, FOXN2, MAP1LC3B, PABIR1, EIF2S3, SIGLECL1, C16orf86, PDE11A, IDE, BICD2, MED4, ATAD1,
LOC100287042, CHST7, STEAP1B, DCTN6, TIGD6, KAT6B, ACSM1, NUSAP1, CHST11, PRMT2IP, CEP120, RSL24D1, FAM216A, CHCT1, ECHDC2, PCDHB13, SNORA17A, HCN3, SLC36A1, FAM167A, RESF1, MIR193A, TDRD3, ITGA2, LPAR1,
MYO5B, USP3, SEC31B, MORC4, MIR942, CTSO, PLCL2, AHSA1, TRPC3, ICAM1, AZIN1, NEK1, CCDC107, TRMT112, POM121L2, PPP5C, CD274, PGBD2, RPL10A, FBXO43, LOC284009, LAT2, SLC33A2, EIF2D, NR2F1-AS1,
CIAO1, ELOF1, RGMA, SOCS3, MIR4739, GPCPD1, FBXO7, ANKRD11, STK26, FRA10AC1, UBE4B, ALOXE3, REPS1, EEF2K, MRPL17, CHST2, RMRP, LOC729609, PRKCE, TPD52L2, MED11, TREX1, DGAT2, RASA1, TTC22,
RRM2, SLC25A45, FEM1A, LRRC49, SMYD5, LOC644246, LOC256880, ELP6, MMP17, LOC100506866, GLI1, STRA13, DDAH2, PRICKLE4, ZNF274, MINPP1, TCAM1P, TMBIM6, MOB3B, PRAME, MS4A1, KIAA1549L, RASGRP2, DNAJB2, APBB1IP,
MND1, CASKIN1, SNORD56B, CYP1B1, TBC1D14, LOC100499194, CDS2, DUSP16, MIR449B, RPP14, ALDH3B1, ELAPOR2, LOC728175, MYOCD, ZNF746, MIEN1, BPTF, AJUBA, MIR22, H2AC21, NEK5, CCDC178, B4GALNT1, PTPRF, APOO,
APOA1, TINF2, LOC100507501, DLX3, MAP3K10, STK38L, SNORA17B, MIR614, MOB1B, ABHD14A, PIGC, PPFIBP2, VPS13C, PPP2CB, TMEM238, SLC9A4, LOC340544, CNPY1, PTPN7, TMEM267, DUSP11, SNORD126, DBNDD1, SPAG1, NFKBIL1,
RNF126, ZNF783, CALCRL, ZSCAN2, ARL2-SNX15, KIF26A, MAPK9, ODAD1, WNT7A, DCTPP1, HGFAC, DLL3, TMEM102, FBXO6, ATG16L2, CPS1-IT1, YARS2, USF2, FCER2, PCDHB14, ANKRD13D, TPRA1, MIR1915HG, MAPKBP1, P2RX4,
POLR3A, MAT2B, LOC730101, NFATC1, KLLN, ENKD1, C20orf203, APLN, CDK3, CHCHD10, MIR646HG, PLXNB3, NME1-NME2, ARIH2, DNPH1, KAT2B, PRPF40B, TRPC4, ABI1, NAPA, MPC1, ALDH5A1, JAG2, SLC20A2, EPHB6,
CCDC144BP, MAN2A1, AAA1, CDC40, ATXN3, GLIPR1L1, CCL1, ACBD4, LOC100507489, NRF1, GPR37, PXYLP1, HAPLN1, CT62, RMC1, BCAS4, SH3RF1, SUPT4H1, COIL, MIR449A, FGD6, CRIP3, RAB5IF, CENPB, MIR3687,
PDE5A, RALBP1, VCF2, MIR1224, LOC730668, RGPD8, MIR4677, MIR4536-1, VEZT, ATP6V0E1, UST, PHLPP1, ELL2, PCDHGB6, TAFA2, PRPF38B, ACAD11, GABRB1, SH3KBP1, CPEB3, MICAL3, HDDC3, ATMIN, MAMDC4, SAMD10,
E4F1, STIM1, GPR55, MAP2K7, ARTN, USP12, TGM2, MIDN, LOC338758, RGPD5, PARP14, C9orf163, EIF3F, MIR3148, HSD17B6, MYO1F, MIR4712, MYOF, ZNF843, SLC6A4, SSNA1, TPH2, UQCC4, GDPD5, SH3RF3,
UBE2L6, P4HA1, METAP1, KDM3B, C12orf57, WDR25, CLEC12B, MAGEA8, RBMS3, LGI4, MBD5, PARM1, EPC1, C3orf18, ELF3, MIR770, SORCS2, MAZ, NRARP, TEX55, ZBTB45, SLC9A7, RCVRN, TM7SF2, HAPLN3,
PEG10, SLIRP, CPNE2, LOC100506746, APOL2, ZNF142, POU2AF3, SLC5A5, FLNB, KCNT1, AP4B1, IRGQ, EHD2, FAM162A, NFKBIE, BAMBI, CCBE1, MBTPS2, CDK5RAP1, FGF18, ZFP91, MIR200C, H4C3, CEACAM1, RAD51L3-RFFL,
RUNX3, TRPC4AP, CCDC7, LOC391322, WDR41, WFDC10A, ANKRD20A5P, GADD45B, IRF1, ECE2, PATZ1, LAMTOR5, ARIH1, LOC100507373, RNF43, LRCH1, ESS2, LOC100652739, KIF20B, LINC00574, CPSF1, FXN, ZNF487, ZNRF1, LOC158376,
ATXN7L3, NMU, FKBP7, PCDHGC3, VAV2, CDC42BPG, TXLNB, NPPC, ISG20L2, ESR1, DOK2, CYREN, EIF2B4, SPATA41, BCL2L1, KPTN, CASP8, MIR567, MIR759, KIF22, NECAP2, PPP1R7, KLF1, BEST4, GOLT1A,
MSL3, MPV17L2, MATCAP1, ZC3H14, TNFAIP8L2-SCNM1, DAPK2, TAFA3, MED14, SCAI, TMEM41A, GRIK4, RASGEF1C, PCDHB7, PNPLA4, FIMP1, TMEM158, ANKRD36B, HES3, SAA3P, TGFB3, TRIM61, LOC727710, OSBPL3, NPFF, LOC284632,
OR2A14, AGO1, PYGO2, ATP5ME, IL6R, IL1RAPL1, LINC00518, ARFRP1, TAB1, TONSL, LASP1, TTC13, TMEM92, TAS1R1, RBIS, CD300LB, PGCKA1, LOC100131096, SEMA4C, NR6A1, COLCA1, SULF2, INIP, TCF12, SYCE3,
GPR160, MIR4724, LKAAEAR1, TSPAN12, CFL1P1, TMEM109, STX10, GRB2, AGRN, LMBRD1, XXYLT1, BMF, MRPL39, SCAF8, DENND4B, PABPC1L, ASF1B, TFAM, TIMM44, BDH2, AHCYL1, ZNF462, AXIN1, KHK, XKR6,
LOC100507140, BRD8, PKN1, COPZ1, TNFRSF13C, RTN4, SHB, PPP1R3B, FREM2, SYS1-DBNDD2, MBD3, SLC39A14, SFRP4, FRYL, CIB1, RHOG, SRRM4, CILP, DIAPH1, ERCC4, CNEP1R1, SERTAD3, MRGPRX4, COMMD2, DTWD2,
COL16A1, LOC730091, ZMYM2, GMIP, DNASE1, KAT5, RERG, LOC285626, CSPP1, SMIM8, INKA2, MTFP1, BBS10, KMO, ZXDC, EEF2, TTLL1, ALG10B, SLC37A4, TEFM, MRPL30, PPRC1, TPTE2P6, SNAPC5, CD160,
NXT1, TP53INP2, QTRT1, PSMD3, PXDNL, SGPL1, HSD52, CD83, SLC43A2, UBR7, CIAO2A, MELTF-AS1, CST9, MIR762, STAG1, ZEB1, SCAF11, ELOVL7, HRK, PRDM8, MRPL4, CTXN1, ISG20, TPST1, HCRT,
UBE2F, RPSA, HOOK2, ADAMTSL2, SF3A3, JUND, USP25, RUFY4, TMEM106C, USP48, BCL7C, MIR100HG, TRAM2, LOC254100, GLTP, NCBP2, ANXA5, PCIF1, NDUFA7, ATXN1, PCOTH, CRABP2, BRD7, RGS9, CNNM4,
STAG2, ZNF544, ENDOG, CDC20B, CPNE8, TBC1D21, DEAF1, BCO2, TMEM134, ATG13, RRS1, EXOG, NIPAL3, SSBP2, SLC12A2, REV1, ITPR2, TRIM14, ZEB2-AS1, HOMER3, PMAIP1, ST6GALNAC5, PITPNM1, ZNF674, GPER1,
E2F5, MYH16, COXFA4L3, JADE1, ALKBH1, MAP3K5, CLNK, SEC62, TNNT3, MIX23, LMOD3, ARID5B, PCBD2, HOXB5, ACTL10, KDM7A, C11orf86, SETD2, ZFP91-CNTF, LOC440117, ZNF385D, BAIAP2L1, GNAT1, ZFTA, PHTF2,
HECTD1, MIR92B, SLC25A22, INSL6, ZBTB6, MYCL, TRIM8, HEBP2, HARBI1, NPC2, LGALS17A, PREP, TBX21, LRP10, API5, CD86, LIX1, TBC1D4, KCNJ2, AGBL3, ZNF788P, ADRM1, ACHE, BCL11B, ZNRD2,
KLHL22, DENND6B, TNFRSF11A, PIM2, ULK3, RSF1, NIPAL1, GRK5, ZNF554, AAMDC, KIF1B, MUCL1, CIB2, LINC00921, POP7, HINT3, CUX1, RTP3, UBQLN1, RAI1, CCDC42, SMIM5, MAML2, LOC100130950, JADE2,
USO1, PTPRE, COL12A1, SCN2A, TRIB1, RSAD1, MYO18A, FHOD3, MIR3654, IDH1, SLC12A9, ANKRD31, LTBP2, SLC25A5-AS1, MESTIT1, MIR601, MRGPRG-AS1, OTUD4, PHKB, SLC32A1, GUCY1A2, XYLB, LOC100505702, CCDC88C, ANKRD36,
NR4A1, PLEKHF1, CARMIL1, NECTIN1, CIMIP5, UBE2G1, CD164, LOC100129726, ZNF491, CCN1, TXNRD1, COL14A1, PCDHB10, LOC728190, B3GALNT2, SEPTIN4, GTSE1, STIM2, SPNS1, CABP1, ISY1-RAB43, HECW2, TSEN54, LOC100506474, SELENOM,
C12orf42, TMT1B, GLIPR1L2, CEP104, IGSF9, MC5R, MIR138-1, FNDC1, TNR, MRPL42, CFAP157, CDC37, IKZF2, PTEN, RAB13, CBX6, RILP, CDHR2, SORT1, NCKIPSD, JAG1, INTS15, PPP2R5E, UVSSA, RAB33B,
PLCB1, VKORC1, NHLRC1, FMNL3, ANXA2P2, SDK1, PNISR, ATF7IP, SCAP, ATP6V0CP3, NDUFAF6, ARHGEF40, SYNPO2, VMO1, RAB3A, SYNM, LYSMD3, SCGB1C1, ZNF219, KLHL3, GIPC3, SOCS1, PFDN4, B2M, MEF2D,
SPG11, ZNF319, LOC100130581, CDK5RAP3, RPS26, C1orf115, LOC100507246, NLRX1, C3orf49, SPIN1, LAMTOR2, LOC641364, ARIH2OS, DEPTOR, MIR1252, AHCY, LYST, FLJ42351, MYEOV, KCNN2, NGFR, C1orf52, CCDC149, ZNF786, RBM45,
PDRG1, NTMT1, RPS6KA2, COL19A1, RAB27A, AFTPH, CXorf58, CPNE4, MIR148B, EYA3, TMEM51-AS1, POU2F2, NXN, PRAC2, EPB41L4B, HAO2, POLR1F, CDK9, SLC60A2, SLC30A1, LOC100507050, DHRSX, MIR4709, ZNF3, OLFML3,
SNRPE, FRS3, COL27A1, RUNX1, FLJ33534, DIP2B, INPP5K, ALG1L1P, LOC387723, LINC00229, PHF7, ITLN1, TLR10, FAM220A, NUDT15, YJU2, ACTR1B, LOC283731, PRMT5, IFI35, LOC388630, DECR1, ADRA1B, DDX23, RAN,
SMPD4, BLTP3A, WNT9A, PCDHGB2, CSK, ZNF20, CHD1L, KIF14, GPN3, COL23A1, CSHL1, CHST13, TRIP10, LCOR, SERTAD2, VPS4A, MYLIP, SNORD83A, EP400, WDR19, CLASP2, LOC401588, ARID4B, LINC02716, BEND6,
TMEM95, MIR3185, MIR3155A, RAMP1, FNDC8, ZFYVE9, H1-10-AS1, NDUFB6, LOC285847, LINC02210, SLC12A2-DT, CCDC124, FOXA1, POLR2D, PRMT1, PEX26, POU2F3, SLC25A19, MARVELD2, MLLT1, DNAH7, EPPIN, MORN3, TNFSF13B, NCOR2,
POLI, CAMLG, SELL, COL1A1, TBL1XR1, TPGS1, CNNM2, MS4A6E, QRICH1, LOC152217, LOC154761, FAM194C, RADIL, STEAP1, DDX55, UTP23, GUSBP5, ANKRD17, DUSP10, OPTN, CENPS-CORT, MB, POLR3E, APOBEC3C, A1BG,
NBPF10, ANKRD44, PTK6, ZZZ3, IQGAP2, CEMIP, ITGA4, TRIM13, RGS10, TLR3, ATP5MC2, BANK1, PTPN6, VPS36, TRIB2, FUCA1, BCL2, LOC100506668, NR2C1, GINM1, IRGM, ERMP1, FYB2, PTPN18, FDXACB1,
DECR2, LOC285548, MELTF, MZT2A, ABCA2, KLC2, ABT1, MORC2-AS1, SEPTIN9, RASGRP1, FAM184A, DNMT3A, LOC283104, MLEC, CCL16, LRRC8C-DT, PTP4A2, CARM1, PIK3R2, SRD5A3, MIR484, BCAM, SERHL2, CLU, KISS1R,
OR4S1, PHOSPHO2-KLHL23, RBM17, LOC100506068, PIGZ, ESRRA, SSBP1, PIK3CA, MAFB, MRGPRG, SOX15, CENPS, FRMD6-AS1, TMBIM1, LSR, BECN1, PEX5, MIR101-1, EPPIN-WFDC6, COL13A1, PIK3AP1, LOC286186, CASP7, NAXD, RFK,
LOC731223, PTPN13, LYPD6B, ARID1A, DFFB, AADAT, PIGO, UQCRH, PRND, PCDHGB3, DLG4, INSYN2B, HAX1, DGLUCY, PTBP3, SCGB2A1, DOCK8, NHSL1-AS1, QTMAN, SMARCC2, CD1B, UPF2, RBPJ, LOC729020, LMO1,
SPTB, TAB2, BARX2, CYP4V2, ADAMTS17, CDK2AP1, MEGF10, KBTBD13, TRAPPC10, NT5C1A, ISLR2, IL6, MGRN1, RASL11A, TIPARP-AS1, DMAC2, LOC100129845, COX7B, PLK3, PCSK7, WNT5A, TSHR, MAGIX, PAWR, PSORS1C2,
UGT1A5, TMEM216, PRLR, LOC439994, TXNL4A, RGS20, LINC02875, NR2F2, SSH2, LMTK2, LOC144571, SLC4A8, FGFBP2, MIR1287, AGFG1, ADNP, DUSP1, APOBEC3B, GABRA5, TFE3, F2R, IL20, PLCD3, SNORD60, C8orf82,
UBE2G2, MS4A15, URI1, LIN54, SNORD139, DHRS4, CCDC85A, NKAIN2, ATN1, CTTNBP2NL, IRAK2, PMPCB, PILRA, MAP3K1, LAMC1, CHD9, GUSBP2, SPART-AS1, DUSP23, MAP3K4, FES, ZFAND4, INSR, IFFO1, ANKRD18DP,
ZNF185, CFAP276, ZFP14, PAIP2, WARS1, PIAS2, FBXO31, FGF7, FJX1, MIR3155B, LOC440028, TAF12, ACTR1A, MED13L, GCH1, NEURL2, CEP135, PCDH12, MAP2, PARP3, HOXC10, DDX20, FAM3C, SMAGP, ATF4,
ADRA2B, ZNF341, GLTPD2, RP9, TWSG1, HES1, PRDM4, RPLP0, RALGDS, SPATA2L, GRAMD1C, MESP1, ARL8B, CREB3L2, CDK17, CHRNE, AOC2, PLEKHA3, CD14, LDAF1, MRPS12, CCNF, BHLHE40, PRSS48, ZNF282,
LOC100505806, CEBPE, PLEKHG1, SGCE, XPNPEP2, MIR130A, UPK2, LINC01550, SAT1, IPO13, OVCA2, COMTD1, GOSR1, SOFU1, NPR1, ERMN, DARS2, SNX17, LOC100130890, ANKRD6, ZPBP, VPS18, MTF2, ATL1, LOC100288814,
MCM10, FKBP11, TLE3, SETBP1, OR7E91P, VPS35, LGR6, UTP3, BATF3, MIR3678, CA11, RIPOR3, GBA1LP, BTN2A3P, PRKAB1, SLC44A1, GAREM1, ADRA2A, RRP8, EIF3I, NOXA1, SERGEF, MIR1915, CCDC171, MIR4695,
CCDC6, MARK2, HOXA5, MMAA, CASTOR1, MIR1226, GEM, SYMPK, MIR153-1, C1orf220, WBP2, LOC648691, LOC100131138, SMAD2, LOC100131060, BPI, RNF216, AP5S1, CCDC142, ADPGK, CLDN2, SH3GL1, PLEC, NCAM2, R3HDM1,
ABR, KLHL27, FOXA3, IMMP2L, SENP3, DACT3, RPL27, IDUA, LOC100505549, UBTD2, FXYD7, ZNF594, LINC00475, AGAP2, KCNH1, SIK2, CDYL2, HLCS, PENK, FAM111A, MIR3124, MIR4439, PALM3, ST6GAL1, PLCL1,
CCDC85B, PCDHGA2, SLC14A2, NPDC1, PRIM2, ERLIN2, RAD52, AFF3, TCTN3, HBQ1, RNF224, FCHSD2, PCDHGA6, C1RL, KL, UNKL, NPC1, HEATR3, DLX2, KCTD12, JUN, ERI1, RBM15B, NDUFB9, MIR708,
NEXMIF, DRC8, MDP1, ATP1B3, LOC338588, LYL1, TOR2A, MLL4, CDKL4, FIGLA, IL12A, SLC22A23, ASB6, ZNF7, RNLS, IER3, LOC100616668, ERP27, SNX10, APOA5, ACAD10, YWHAG, MIR4322, NCF2, PPP4R2,
SLC25A1, IKZF3, ANKRD20A3P, TBX6, ADAMTS7, RBCK1, LINC00226, LOC100505676, LRIG1, FAM177B, MUC1, INPP4B, PCDHGA12, PDZD9, MDN1, SCRN2, BRF2, MIR320B1, FLRT3, P2RY1, NDUFAF4, PIEZO1, DAGLA, CITED2, GATB,
LOC400752, LOC100128191, OR2L13, RPP25L, LINC01600, KCNH4, MRPL38, TAF1C, LOC344967, RRBP1, IGF2, C1GALT1, SLC26A6, NEK7, STAM2, ZNF25, TRABD2A, ADISSP, TMEM272, SUN5, LOC100506421, GFI1B, ELN, UNC5CL, TMEM234,
CDC20, CYS1, NIPSNAP2, LOC100132707, GRM8, LOC386597, CSMD3, FAM66B, RTL9, MIR3613, TENT5A, TCP11, SGPP1, RNF215, SGMS1, PCDHGA1, LINC00612, ZNF460, ITGA9, HCG25, KCNJ2-AS1, STMP1, OPN5, LPCAT4, LOC100507346,
TMEM266, ZNF808, GORASP2, ESPL1, CFAP68, RTN4R, STAMBP, CFAP210, LETM2, BLVRB, ANKRD53, GNPTAB, NHEJ1, PDK2, ANO3, SNX25, RPS28, PPARD, NXPH3, PRNT, MBOAT7, FAM78A, IRF9, ARL15, RPL11,
CEBPB, PRDX5, NCOR1, LINGO1, DPYSL5, CBLN2, TP53I3, FAM171A1, MAP2K1, H19, VSTM2L, DHRS13, MCIDAS, AVPR1A, BCS1L, LOC100306951, RGMB, DDX6, DLGAP1-AS1, TMTC2, TAF7, P2RY8, PELO, NQO2, SNORD1C,
MAP1LC3C, WNT2B, VWCE, DVL1, SLC35E4, CLIP1, RABAC1, ELOVL4, TEDC1, FHIP2A, H2AX, TEX264, DPY19L1, IRF8, OXTR, PHC1, LYRM9, UCHL3, NME9, RFFL, BHLHE41, CTSA, SYNE2, DNAJC22, TMPRSS9,
MIR3692, ZC3H12D, BOLA3, MIR29A, BCR, TTC19, CHSY1, JADE3, NEU1, LOC400027, MAP3K20, PPM1J, IL27RA, PYM1, DPP3, ELF5, LRRC4C, EEIG2, LOC389634, SMG7-AS1, RND3, AZGP1P1, CARD11, SLC14A1, HS1BP3,
PSTPIP2, POU2F1, PITPNC1, GRPR, PRTFDC1, ZNF576, ALK, CFAP251, NCEH1, MIR4514, CAB39, PREX1, ALKBH2, HSD17B14, MGAT5B, LPCAT3, TRAM1, IGSF11, SLC29A3, TNFAIP3, LRP4, TRAPPC5, CRLF3, PPIB, PKHD1,
FLJ40852, SLC9C1, NOP10, U2AF1, PACS1, NCALD, ARFGAP2, PLK2, PAG1, FNTB, EFNB2, FFAR1, NYAP1, PRDM1, SPTBN5, GPR156, STK32B, TIMCC, LOXHD1, EFNA4, SLC25A51, GGPS1, TRMO, DHRS4L1, NUGGC,
STUM, ZFP62, COL9A2, NPY1R, BASP1, SLC7A6, SPOCK1, KIAA0232, GAB2, NUDT3, GEMIN4, PDS5A, NOL9, ELL, TRAPPC2L, PHLDA1, PAX5, BCAR3, MIR1245B, PYROXD1, UBE2Q1, RHOQ, PRKCQ, HNF1A-AS1, UQCRB,
TEKT4, NEMF, DDX21, NPR3, CREBBP, SLC25A5, CRYBB2P1, MGLL, LOC339593, MYO7A, SNHG20, CFP, MIR615, BRAP, SIX5, H2AC20, WDR38, SNUPN, TACR1, MEST, HAS3, LOC100132891, B3GLCT, CCDC97, HSD3B7,
PKN3, INO80D, CA2, DHX36, ROR1, RPS19, HIPK2, MYLK4, MIR202, FAM201A, ADCK5, GDPGP1, RBM19, PIK3R1, ADRB1, RELT, ISCU, ANXA2R, BMP1, WWTR1-AS1, SLC61A1, ZBED1, BNIP1, BAZ2A, ATL2,
MYO15B, CAPN1, GADD45G, MYH7B, GMPS, ARMC12, TYSND1, VTRNA1-2, RPS29, ATOSA, RP9P, CBL, ATP6V1G2, NOB1, PARL, ZNF684, PSTK, TNFAIP8, ING1, AKIRIN2-AS1, C5AR1, DLK2, INSRR, ARPC3, SFR1,
ZBTB39, MIR129-1, SNORA37, COL8A2, THAP10, RDH5, ZNF821, SORL1, UTP6, TRIM5, HOXA1, LOC100505622, POU6F1, LOC100652770, BOLA3-DT, DBIL5P, TMEM31, GRN, CALB2, STK3, LINC00324, CATSPERG, ZNF503, CIITA, ASNSD1,
AP5B1, RPRM, CD80, ASF1A, H1-10, GINS4, H2AZ1, SVIL, ARHGAP22, GRIN2A, DDIT4, FLVCR2, SMNDC1, CXXC1, CLTB, SEC24B, NSUN2, TMEM230, DHX35, IL13, ADAP1, MIR3663, ZC3H12C, RASSF5, MIPEP,
RAC3, ISCA2, EPB41L4A, TMEM179B, RASGEF1B, FAM215A, FGF1, CRYZ, ZNF700, RNF214, CRELD1, NDE1, KCNE1, TMEM82, CDH24, WDR73, DIRC3, AP4E1, BATF2, CUL5, GPR35, SPRYD7, PCDHGA11, PLPP6, LINC00240,
RYR3, UQCC2, GATD3, SAXO5, WNK1, USH1G, RNF144A, ANGEL1, DLEC1, CPED1, TP53, HNRNPLL, ASTL, FMO4, LINC03040, ADSL, ADORA2B, ITGA1, MREG, ASIC1, C1RL-AS1, CRBN, CDRT15P3, MIR3158-2, TLR1,
ACBD7, LOC100130987, POLQ, ANKRD18A, MIR4500HG, LOC93622, LOC154092, NCOA4, DENND1C, LHFPL7, MAGED1, STX16-NPEPL1, ZNF767P, PAK6, SMIM3, TTC31, CEBPA, PCDHB18P, MADCAM1, NOP53, ACSS2, XTBD1, CDC26, TSC22D3, C3orf36,
TYW3, SPR, EPHB1, LOC63930, ARID2, KLHDC9, SOCS2, SNRPC, TPM4, UQCR11, PCCB, MIR4787, AQP7P1, LOC401463, POLR2J4

Gene list: RAD21 GM12878 hg19
